Organism: Homo sapiens
Source: UniBind robust binding sites (part 5 of 6)
Method: ChIP-seq peaks with a well-placed motif match, within 1000 bases of a transcription start site; from most of the collection's experiments

Genes with a site, most supported first, continued:
CDC34, BSG, ENSG00000267751, POLRMT, RNF126, PALM, CFD, AC005379.1, RNU6-2, ENSG00000279753, ARHGAP45, ENSG00000267736, ATP5F1D, CIRBP-AS1, FAM174C, AC005329.2, GAMT, DAZAP1, C19orf25, ADAMTSL5, UQCR11, ENSG00000267059, TCF3, AC005256.1, ATP8B3,
REXO1, KLF16, AC012615.5, ABHD17A, BTBD2, ENSG00000275468, MKNK2, AP3D1, PLEKHJ1, SF3A2, MIR6789, SPPL2B, LSM7, LMNB2, MIR7850, AC092068.3, GNG7, SLC39A3, ENSG00000267001, ZNF555, ZNF556, ZNF57, TLE5, GNA15, NCLN,
NFIC, FZR1, CACTIN, APBA3, AC016586.1, ZBTB7A, EBI3, YJU2, ENSG00000280247, TMIGD2, CHAF1A, UBXN6, AC011498.1, HDGFL2, PLIN4, TIPE1, MYDGF, ENSG00000290068, UHRF1, SAFB2, SAFB, RPL36, HSD11B1L, MICOS13, CATSPERD,
LONP1, FUT5, CAPS, AC104532.2, RANBP3, RANBP3-DT, RFX2-AS1, MLLT1, ALKBH7, PEX11G, ENSG00000267952, PNPLA6, XAB2, PET100, ENSG00000268400, STXBP2, AC008763.1, MCEMP1, TRAPPC5, ENSG00000269153, MAP2K7, AC010336.1, FBN3, CD320, ANGPTL4,
ZNF414, MUC16, ZNF699, ZNF426, ZNF426-DT, ZNF561, ZNF561-AS1, ZNF562, AC008759.3, PIN1, PIN1-DT, OLFM2, AC020931.1, ANGPTL6, PPAN, PPAN-P2RY11, EIF3G, AC011511.3, ICAM5, CDC37, MIR1181, PDE4A, KEAP1, KRI1, AP1M2,
SLC44A2, ILF3, ILF3-DT, HIKESHIP2, YIPF2, TIMM29, SMARCA4, ANGPTL8, ENSG00000267174, RAB3D, TMEM205, CCDC159, ZNF653, ENSG00000267477, ECSIT, ACP5, ENSG00000289985, ZNF440, ZNF700, ENSG00000267179, ZNF433-AS1, ENSG00000286098, ZNF844, ZNF20, ZNF136,
ZNF563, ZNF799, ENSG00000268744, ZNF443, ENSG00000268870, ZNF709, ENSG00000269755, DHPS, ENSG00000285589, FBXW9, TNPO2, TRIR, AC018761.3, AC018761.2, RNASEH2A, DNASE2, AC020934.2, CALR, MIR6515, RAD23A, DAND5, LYL1, AC011446.3, ENSG00000267598, C19orf53,
AC008686.1, ZSWIM4, MIR27A, MIR23A, MIR24-2, PODNL1, DCAF15, PALM3, MISP3, PRKACA, SMIM46, LOC124904642, AC011509.3, ENSG00000266913, ADGRE5, DDX39A, PTGER1, GIPC1, DNAJB1, TECR, MIR639, ADGRE3, ZNF333, AKAP8, ENSG00000288618,
TPM4, ENSG00000279198, CIB3, C19orf44, CALR3, CHERP, AC008764.6, MED26, ENSG00000141979, NWD1, CPAMD8, MYO9B, HAUS8, NR2F6, ENSG00000269095, USHBP1, AC010463.3, ABHD8, ANO8, SLC27A1, PGLS, PGLS-DT, NIBAN3, COLGALT1, MAP1S,
FCHO1, JAK3, ENSG00000279172, IL12RB1, MAST3, MPV17L2, RAB3A, AC005759.1, JUND, PGPEP1, MIR3189, SSBP4, ISYNA1, FKBP8, REX1BD, CRTC1, UPF1, SUGP2, ARMC6, TMEM161A, SUGP1, MAU2, ENSG00000259242, GMIP, ZNF101,
ZNF506, ENSG00000267581, ZNF253, ZNF486, ZNF737, ZNF626, ENSG00000269110, ENSG00000280171, ZNF430, ZNF431, ZNF738, ZNF100, ZNF43, ZNF724, ZNF681, LINC00662, LINC02987, AC020905.1, UQCRFS1, UQCRFS1-DT, PLEKHF1, C19orf12, ENSG00000289030, URI1, AC008507.2,
ZNF536, AC005597.1, TSHZ3, ENSG00000267662, ZNF507, DPY19L3, DPY19L3-DT, ANKRD27, RGS9BP, ENSG00000290058, SLC7A9, ENSG00000267714, ENSG00000277013, ENSG00000289539, LSM14A, GARRE1, GPI, PDCD2L, UBA2, LOC124904695, AC020910.2, ZNF302, SCGB2B2, ENSG00000279329, GRAMD1A,
ENSG00000269303, LOC124904701, FXYD3, MIR6887, LGI4, ENSG00000221857, FXYD1, ENSG00000279619, FXYD5, AC002128.2, ENSG00000288942, USF2, DMKN, GAPDHS, TMEM147, TMEM147-AS1, RBM42, KMT2B, IGFLR1, HSPB6, PRODH2, NFKBID, ENSG00000280194, ALKBH6, ENSG00000248101,
LOC101927572, WDR62, THAP8, ENSG00000280023, TBCB, CAPNS1, ZFP14, ZNF566, ZNF566-AS1, ZNF567, ENSG00000225975, ZNF790-AS1, ZNF790, ZNF345, ENSG00000291239, ZNF829, ZNF568, ZNF420, AC010632.1, ZNF793, ZNF793-AS1, ZNF540, ZNF571, ZNF607, ENSG00000267552,
ZNF573, ENSG00000267422, SIPA1L3, WDR87, C19orf33, KCNK6, PSMD8, SPRED3, ENSG00000267375, AC022144.1, HNRNPL, ENSG00000269172, NCCRP1, ENSG00000290031, SAMD4B, AC011445.2, ENSG00000288919, ZFP36, MIR4530, PLEKHG2, TIMM50, EID2B, AC011500.3, ENSG00000275395, PSMC4,
ZNF546, ZNF780B, AKT2, AC010271.2, SERTAD3, SERTAD3-AS1, LTBP4, MIA, EGLN2, CYP2B7P, B9D2, ENSG00000255730, AC011462.2, ERICH4, CEACAM6, ZNF574, ENSG00000289115, ZNF526, GSK3A, ENSG00000279539, AC011497.1, IRGQ, ZNF576, SRRM5, CADM4,
LYPD5, ZNF283, AC006213.2, ENSG00000267191, ZNF230, ZNF230-DT, ZNF234, ENSG00000289428, ZNF233, CEACAM16-AS1, BCL3, ENSG00000236807, LOC124900431, APOC2, CLPTM1, ZNF296, GEMIN7, NKPD1, MARK4, PPP1R13L, POLR1G, RTN2, PPM1N, VASP, EML2,
MIR330, EML2-AS1, ENSG00000267395, DMWD, NANOS2, IGFL4, LOC93429, HIF3A, PPP5C, DACT3-AS1, AC008622.2, NPAS1, ZC3H4, SAE1, BBC3, C5AR1, C5AR2, RN7SL322P, BICRA, AC010519.1, BICRA-AS2, ENSG00000278999, SULT2A1, LIG1, ZSWIM9,
AC011466.1, ZNF114, ENSG00000268186, SYNGR4, TMEM143, KDELR1, GRWD1, CYTH2, LOC105372430, SACK1E, SPHK2, RPL18, DBP, SEC1P, FUT2, FUT1, LOC105372432, NUCB1, FTL, AC026803.2, C19orf73, HRC, ALDH16A1, FLT3LG, ENSG00000273189,
SNORD35B, PRMT1, CPT1C, AC011495.3, LOC105372435, FUZ, MED25, PNKP, AKT1S1, TBC1D17, IL4I1, ATF5, NUP62, ENSG00000287001, KCNC3, GARIN5A, EMC10, C19orf48P, KLK10, ETFB, ENSG00000269403, C19orf84, ENSG00000268889, ENSG00000269580, ZNF175,
ENSG00000289967, ENSG00000269388, LINC01530, SPACA6, ZNF649, ZNF613, ZNF615, ZNF432, AC011468.5, ZNF880, LOC122539214, ENSG00000288953, ZNF28, ZNF468, ZNF320, ZNF702P, ZNF665, LOC284379, MIR520C, NLRP12, MYADM, PRKCG, CNOT3, LENG1, MBOAT7,
TSEN34, RPS9, AC245052.1, AC245884.8, LENG8, LENG8-AS1, LENG9, ENSG00000267265, RDH13, TNNT1, DNAAF3, AC010327.5, AC010327.7, HSPBP1, BRSK1, TMEM190, AC020922.3, RPL28, UBE2S, ISOC2, NAT14, SBK3, ZNF524, FIZ1, ZNF580,
CCDC106, ZNF582, ZNF582-DT, ZNF805, ZNF550, ZNF416, ZIK1, ZNF530, ZNF134, ZNF776, ZNF587, ZNF417, ENSG00000269476, ZNF256, ZNF274, ZNF544, ENSG00000283515, ZNF8-ERVK3-1, ZNF8-DT, ZNF8, ZSCAN22, LOC105372480, RPS5, MIR4754, TRIM28,
RN7SL525P, TMEM18, TMEM18-DT, ENSG00000290112, EIPR1, ENSG00000289300, GRASLND, AC007463.1, ENSG00000236008, LOC105373411, ID2-AS1, KIDINS220, ENSG00000290023, ENSG00000242136, IAH1, ADAM17, ENSG00000271855, YWHAQ, ENSG00000289033, ODC1, ENSG00000257135, AC092687.2, PDIA6, KCNF1, SLC66A3,
LOC105373429, RNA5SP85, LPIN1, AC009486.1, LOC100506474, DDX1, GACAT3, VSNL1, KCNS3, OSR1, ENSG00000235911, TTC32, ENSG00000271991, MATN3, AC023137.1, HS1BP3-IT1, HS1BP3, LDAH, ENSG00000280390, APOB, LOC100507562, ENSG00000235497, ENSG00000224361, ATAD2B, UBXN2A,
WDCP, ITSN2, NCOA1, CENPO, PTRHD1, DNAJC27, DNAJC27-AS1, AC013267.2, ENSG00000217718, KIF3C, ENSG00000214465, ENSG00000286707, SELENOI, ADGRF3, CIB4, SLC35F6, AC013472.2, TMEM214, OST4, EMILIN1, PREB, SLC5A6, ATRAID, SNX17, ZNF513,
GCKR, SUPT7L, SLC4A1AP, LOC105374378, FOSL2, FOSL2-AS1, ENSG00000227938, RNA5SP89, TRMT61B, TOGARAM2, CLIP4, ALK, YPEL5, LBH, LCLAT1, CAPN13, GALNT14, EHD3, XDH, ENSG00000230046, FEZ2, HEATR5B, GPATCH11, EIF2AK2, ARL14EPP1,
PRKD3, PRKD3-DT, ENSG00000285925, QPCT, LINC03063, ENSG00000225402, CYP1B1, CYP1B1-AS1, RNU6-951P, AC016995.1, ENSG00000235586, HNRNPLL, GALM, DHX57, MORN2, SOS1, THUMPD2, ENSG00000227028, HNRNPA1P57, LINC01913, LINC01914, LINC02898, AC013480.1, EML4, EML4-AS1,
AC010883.1, PLEKHH2, DYNC2LI1, ABCG5, ABCG8, ENSG00000219391, PREPL, LINC01833, ENSG00000274547, AC009236.2, AC009236.1, PRKCE, ENSG00000228481, LINC01820, CRIPT, PIGF, CALM2, AC073283.2, BCYRN1, MSH2, FBXO11, LOC100506235, NRXN1, ENSG00000115239, PSME4,
CIMIP6, ENSG00000237887, EML6, RTN4, ENSG00000290071, RPS27A, CLHC1, EFEMP1, CCDC85A, VRK2, AC068193.1, REL, REL-DT, ENSG00000212978, DEMA1, AHSA2P, ENSG00000213486, ENSG00000289247, B3GNT2, OTX1, AC012368.1, LINC00309, ENSG00000288932, LOC105374768, ENSG00000289176,
LGALSL, ENSG00000223935, SERTAD2, ENSG00000288986, AC007880.1, LINC01800, RN7SL211P, SLC1A4, VTRNA2-2P, LINC03050, LINC01812, ENSG00000284932, PNO1, DNAAF10, PPP3R1-AS1, APLF, FBXO48, ARHGAP25, LINC01890, ENSG00000283586, ANTXR1, RNA5SP96, GFPT1, NFU1, AAK1,
MXD1, PCBP1, AC016700.3, TIMCC, AC022201.2, AC022201.1, TGFA, LINC01143, ATP6V1B1, ATP6V1B1-AS1, ANKRD53, ZNF638, SMYD5, CCT7, NAT8, ALMS1P1, DUSP11, STAMBP, TET3, ENSG00000257800, ENSG00000279201, MTHFD2, SLC4A5, WDR54, ENSG00000159239,
C2orf81, WBP1, MOGS, AC005041.5, AC005041.3, PCGF1, DQX1, AUP1, HTRA2, ENSG00000233872, HK2, LINC01293, EVA1A, LOC124906195, LRRTM4-AS1, LRRTM1, CTNNA2, ENSG00000200890, AC106874.1, SUCLG1, ENSG00000289076, LINC01964, TGOLN2, ENSG00000290110, RETSAT,
ELMOD3, SH2D6, AC062037.3, VAMP5, KDM3A, CD8B, ENSG00000291013, ENSG00000266931, AC092651.3, CYTOR, ENSG00000284879, MIR4780, IGKC, ENSG00000287362, ENSG00000248821, ANKRD33BP1, LINC03052, ENSG00000291126, ADRA2B, ASTL, STARD7, ENSG00000204685, AC021188.1, LOC105373496, ARID5A,
FER1L5, ANKRD39, ZAP70, TMEM131, INPP4A, UNC50, COA5, TXNDC9, EIF5B, NMS, LINC01849, ENSG00000289077, AC092168.2, TBC1D8, TBC1D8-AS1, CREG2, RFX8, IL18RAP, TGFBRAP1, FHL2, ENSG00000225328, SULT1C2, SULT1C4, SEPTIN10, SOWAHC,
MTLN, MIR4435-2HG, RN7SL297P, AC093675.1, ENSG00000278962, ZC3H8, RGPD8, SLC20A1, ENSG00000237753, IL37, IL1RN, PAX8-AS1, ENSG00000234997, WASH2P, RABL2A, RPL23AP7, AC104653.2, ACTR3-AS1, ENSG00000224967, INSIG2, ENSG00000226856, TMEM37, SCTR-AS1, TMEM177, PTPN4,
LINC01101, AC073257.2, AC073257.1, TFCP2L1, RNU4ATAC, ENSG00000265451, TSN, AC012508.1, AC012508.2, BIN1, AC110926.2, ERCC3, AC068282.1, AC068282.2, MIR4783, AC010976.1, IWS1, GPR17, LIMS2, WDR33, POLR2D, AMMECR1L, RPL21P34, LINC01856, SMPD4,
FAM168B, LOC100420006, MED15P3, MIR4784, AC097532.2, AC097532.3, GPR39, G3BP1P1, HNMT, SPOPL, ENSG00000228043, QTMAN, ACVR2A, AC105402.4, LYPD6, LINC01931, LOC105373682, RBM43, ARL5A, CACNB4, ENSG00000283228, ARL6IP6, PRPF40A, RPRM, AC096589.1,
GALNT5, PKP4, CCDC148, LY75, LY75-CD302, ITGB6, RBMS1, MIR4785, TANK, LINC01806, DPP4, AC008063.2, IFIH1, GCA, COBLL1, SCN2A, CSRNP3, GALNT3, AC009495.3, TTC21B, SCN1A, SCN9A, XIRP2, B3GALT1, AC073050.1,
CERS6, DHRS9, BBS5, ENSG00000251569, KLHL41, PHOSPHO2, CFAP210, ENSG00000213160, SSB, ERICH2, ENSG00000234350, GAD1, AC007405.2, AC007405.4, TLK1, DYNC1I2, SLC25A12, DLX1, ENSG00000289413, DLX2, DLX2-DT, LOC105373742, AC078883.2, ENSG00000232788, RAPGEF4-AS1,
LOC100289479, LINC01960, WIPF1, CHRNA1, RNU6-1290P, LNPK, HAGLR, HOXD1, MIR7704, ENSG00000279160, MTX2, PPIAP67, LINC01116, LINC01117, HNRNPA3, AC079305.3, MIR4444-1, AC079305.1, LOC124906145, AGPS, AGPS-DT, SESTD1, AC093911.1, ENSG00000234663, CERKL,
ENSG00000260742, ZNF804A, LOC105373780, CALCRL, TFPI, GULP1, WDR75, ENSG00000288866, ANKAR, OSGEPL1, OSGEPL1-AS1, PMS1, ORMDL1, NEMP2, NEMP2-DT, GLS, STAT4, MYO1B, MYO1B-AS1, ENSG00000288900, HECW2-AS1, HECW2, GTF3C3, ANKRD44, ENSG00000225979,
SATB2-AS1, FTCDNL1, KCTD18, AOX1, ENSG00000244301, RNU1-133P, NDUFB3, HYCC2, NOP58, SNORD70B, BMPR2, AC064836.3, ENSG00000289490, FAM117B, ABI2, RAPH1, LOC100287498, NRP2, ZDBF2, ENSG00000237892, AC007879.2, AC096772.1, MIR4775, FZD5, AC083900.1,
LOC105373854, PIKFYVE, AC007038.2, KANSL1L, AC006994.2, ACADL, CPS1, ENSG00000288732, ERBB4, AC108066.1, AC079610.1, BARD1, SNHG31, ABCA12, LINC00607, MREG, IGFBP2, DIRC3, TNS1, RUFY4, GPBAR1, CATIP-AS1, ENSG00000288819, CTDSP1, USP37,
CNOT9, ENSG00000236445, MIR375, CFAP65-AS1, RETREG2, TUBA4A, TUBA4B, DNAJB2, MIR153-1, DNPEP, SPEGNB, EPHA4, AC079834.2, ENSG00000233868, FARSB, AP1S3, CUL3, DOCK10, ENSG00000289265, MIR5702, AGFG1, MIR5703, SCYGR2, SCYGR10, SLC19A3,
RNA5SP121, CCL20, LINC01807, ENSG00000230385, ARMC9, MIR4777, SNORD82, PTMA, ENSG00000289018, ENSG00000277986, MIR1244-1, PDE6D, NPPC, ENSG00000204121, AC068134.2, CHRND, EIF4E2, TIGD1, MIR5001, GIGYF2, NGEF, LOC101928881, INPP5D, ENSG00000289129, USP40,
SH3BP4, AGAP1, AGAP1-IT1, GBX2, GBX2-AS1, AC112721.1, MIR6811, PRLH, LRRFIP1, RAMP1, UBE2F, UBE2F-SCLY, RNU6-1333P, HES6, PER2, AC012485.2, IFT54, HDAC4-AS1, COPS9, OTOS, AC124861.3, CAPN10, CAPN10-DT, UICLM, SNED1,
AC093585.1, MTERF4, ENSG00000289253, PPP1R7, PASK, THAP4, DTYMK, ING5, AC093642.1, ENSG00000289556, LINC03100, ENSG00000291147, AL034548.1, SOX12, CSNK2A1, SRXN1, SLC52A3, C20orf202, RAD21L1, SIRPB1, ENSG00000260861, SIRPA, AL117335.1, PDYN-AS1, ENSG00000226644,
ENSG00000286022, AL121899.4, ENSG00000256566, CPXM1, ENSG00000241690, C20orf141, UBOX5-AS1, DDRGK1, ATRN, SPEF1, CENPB, LINC01730, ENSG00000274949, ENSG00000229539, RPL21P2, SMOX, ADRA1D, RPS4XP2, ENSG00000252096, AL121890.5, TMEM230, CDS2, GPCPD1, CRLS1, MCM8-AS1,
LRRN4, ENSG00000228482, ENSG00000182621, PLCB4, ANKEF1, AL354824.1, SNAP25, SNAP25-AS1, ENSG00000125899, AL158042.1, AL109837.3, AL161938.1, LINC00687, LOC102606466, AL133331.1, TASP1, ESF1, NDUFAF5, FLRT3, ENSG00000273998, AL049794.2, RRBP1, AL035045.1, OVOL2, AL049646.1,
POLR3F, RPL21P3, DTD1, NAA20, LINC00237, KIZ, ENSG00000233492, ENSG00000278410, LOC284788, LINC00261, FOXA2, LINC03125, ENSG00000234832, GZF1, CST11, CST9LP2, CST4, VSX1, ENTPD6, ENSG00000279322, ENSG00000274414, PYGB, AL121772.2, ABHD12, GINS1,
AL078587.1, AL078587.2, FRG1CP, ENSG00000291100, LOC107985433, ENSG00000277112, ENSG00000290900, HM13, HM13-AS1, RNU6-384P, AL110115.2, ID1, ENSG00000289875, MIR3193, BCL2L1, ABALON, TPX2, ENSG00000289492, DUSP15, PDRG1, RNA5SP481, TM9SF4, KIF3B, ENSG00000287850, ENSG00000286311,
AL133343.1, COMMD7, ENSG00000285382, BPIFB1, ACTL10, NECAB3, AL121906.1, RPS2P1, DYNLRB1, ACSS2, MYH7B, GSS, PROCR, ENSG00000279253, ENSG00000230155, FER1L4, RBM39, PHF20, CNBD2, AAR2, DLGAP4, TGIF2, DLGAP4-AS1, NDRG3, SAMHD1,
RBL1, AL136172.1, AL034422.1, CTNNBL1, RN7SL237P, BPI, SNORA71A, SNORA71E, ARHGAP40, RN7SL116P, SACK1D, DHX35, ENSG00000261431, AL023803.3, TOP1, ZHX3, ENSG00000229892, SRSF6, ENSG00000288000, RNU6-1251P, SGK2, JPH2, HNF4A-AS1, MIR3646, ADA,
PABPC1L, TOMM34, STK4, STK4-DT, KCNS1, ENSG00000283142, LOC101929863, ENSG00000233352, AL021578.1, SYS1, SYS1-DBNDD2, AL031663.3, WFDC2, WFDC10A, UBE2C, TNNC2, SNX21, CTSA, NEURL2, PLTP, NCOA5, CD40, ENSG00000215452, AL133520.1, SLC2A10,
EYA2, GAPDHP54, ZMYND8, ENSG00000289848, ENSG00000289895, RNU6-563P, NCOA3, ENSG00000234967, AL357558.3, AL035106.1, PREX1, ARFGEF2, SNAP23P1, CSE1L, CSE1L-DT, STAU1, ZNFX1, ZFAS1, SNORD12C, ENSG00000274760, ENSG00000277830, SNORD12B, ENSG00000277967, B4GALT5, SPATA2,
RNF114, SNAI1, ENSG00000231265, PEDS1-UBE2V1, PEDS1, AL161937.1, LINC01271, RN7SL672P, PARD6B, BCAS4, ADNP, ADNP-AS1, ATP9A, ENSG00000231703, AC006076.1, MIR4756, CYP24A1, PFDN4, DOK5, MC3R, CASS4, AL109806.2, TFAP2C, RAE1, PMEPA1,
NKILA, ENSG00000263453, RAB22A, GNAS, NELFCD, ENSG00000285091, ATP5F1E, ENSG00000289837, PRELID3B, AL389889.2, PHACTR3, PPP1R3D, FAM217B, ENSG00000176659, LOC105372705, LSM14B, ENSG00000289236, ENSG00000130703, ADRM1, RBBP8NL, LOC105372710, ENSG00000273812, ENSG00000289634, AL450469.1, SLCO4A1,
AL357033.1, AL357033.3, MRGBP, YTHDF1, BIRC7, NKAIN4, ARFGAP1, FNDC11, HELZ2, GMEB2, MHENCR, STMN3, RTEL1-TNFRSF6B, RTEL1, ENSG00000229299, ENSG00000290226, MIR647, MIR1914, UCKL1, ZNF512B, SAMD10, SOX18, TCEA2, AL355803.1, OPRL1,
RGS19, MYT1, PCMTD2, LOC105377134, RBM11, ABCC13, SAMSN1, LOC105372738, ENSG00000279390, NRIP1, LINC02920, AJ009632.2, AP001172.2, ENSG00000226580, CXADR, BTG3, C21orf91, MIR155HG, MIR155, APP, APP-DT, AP001596.1, CYYR1-AS1, ADAMTS1, RWDD2B,
USP16, AF129075.2, AF124730.1, LINC00189, ENSG00000156273, TIAM1, TIAM1-AS1, SOD1, ENSG00000234509, HUNK, PAXBP1, EPCIP-AS1, IFNAR2, IFNAR2-IL10RB, IFNGR2, GART, SON, DONSON, CRYZL1, ATP5PO, ENSG00000249209, LINC00160, AF015720.1, LOC105369306, ENSG00000230212,
DOP1B, CLDN14-AS1, CLDN14, LOC105369308, HLCS-AS1, DSCR9, ENSG00000205622, PSMG1, AF129408.1, GET1, GET1-SH3BGR, B3GALT5, AF064860.1, BACE2, MIR3197, MX1, ENSG00000184012, AP001610.3, AP006748.1, PCSEAT, PRDM15, ZBTB21, ZNF295-AS1, UMODL1, UMODL1-AS1,
RNA5SP492, TFF2, TFF1, TMPRSS3, RSPH1, RSPH1-DT, AP001625.1, AP001625.2, AP001628.2, WDR4, PDXK, AP001053.1, CSTB, TMEM97P1, AATBC, TRAPPC10, PWP2, ENSG00000274225, ENSG00000289857, TSPEAR-AS1, ENSG00000182912, KRTAP10-2, SUMO3, PTTG1IP, ENSG00000289009,
ITGB2, ITGB2-AS1, SLX9, LINC01547, PICSAR, ENSG00000288842, COL18A1, ENSG00000273796, COL18A1-AS2, COL6A1, C21orf58, PCNT, ENSG00000289511, ENSG00000283023, HDHD5, HDHD5-AS1, LINC00528, MICAL3, PEX26, AC016027.1, ENSG00000288683, TUBA8, ENSG00000260924, ENSG00000289481, SLC25A1,
CLTCL1, ENSG00000287146, HIRA, MRPL40, UFD1, CDC45, SEPTIN5, SEPT5-GP1BB, TBX1, TXNRD2, TANGO2, DGCR8, TRMT2A, RANBP1, ZDHHC8, LINC02891, KLHL22, AC007731.3, TMEM191A, SNAP29, PI4KA, CRKL, ENSG00000285314, LZTR1, AC002470.1,
P2RX6, ENSG00000284130, TMEM191C, CCDC116, SDF2L1, AP000553.9, ENSG00000289564, MAPK1, TOP3B, IGLVV-66, ENSG00000253823, ENSG00000233720, IGLV7-43, IGLVI-42, ENSG00000253889, ZNF280A, PRAME, PRAME-AS, IGLV3-21, IGLV3-19, ENSG00000275772, SLC2A11, AP000350.5, MIF, ENSG00000218537,
ENSG00000225098, UPB1, ADORA2A-AS1, SNRPD3, GUCD1, GGT1, LHFPL7, KIAA1671, LRP5L, GRK3, GRK3-AS1, ASPHD2, CCDC117, XBP1, Z93930.3, ZNRF3, EMID1, GAS2L1, THOC5, NIPSNAP1, NF2, CASTOR1, SF3A1, CCDC157, MTFP1,
SEC14L6, ENSG00000225774, SLC35E4, DUSP18, OSBP2, MORC2-AS1, AC005005.3, SELENOM, PLA2G3, RNF185, MIR3928, RNU6-1128P, SFI1, ENSG00000285404, YWHAH-AS1, ENSG00000230866, FBXO7, ENSG00000236054, SYN3, LARGE1-AS1, ISX, LINC01399, ENSG00000288777, APOL4, ENSG00000288778,
APOL2, NCF4, MPST, TST, RAC2, CYTH4, LOC100506271, MFNG, CARD10, CDC42EP1, GGA1, PDXP-DT, PDXP, LGALS1, TRIOBP, GCAT, ANKRD54, EIF3L, MAFF, TMEM184B, ENSG00000228620, ENSG00000286144, KDELR3, CBY1, FAM227A,
TOMM22, ENSG00000228274, GTPBP1, SUN2, NPTXR, AL022318.1, APOBEC3C, ENSG00000284554, LOC107985563, ATF4, TMA7B, MCHR1, SLC25A17, EP300-AS1, ENSG00000235513, RANGAP1, ZC3H7B, TEF, TOB2, ENSG00000289841, SNU13, C22orf46P, SREBF2, CENPM, NAGA,
Z99716.2, TCF20, ENSG00000182057, LINC01315, RRP7A, POLDIP3, Z93241.1, RNU12, CYB5R3, A4GALT, TTLL1, MCAT, TSPO, TTLL12, EFCAB6, EFCAB6-DT, PNPLA3, SAMM50, ENSG00000224856, PRR5, PRR5-ARHGAP8, AL008718.2, SMC1B, RIBC2, FBLN1,
Z95331.1, ATXN10, LOC124905134, ENSG00000231711, AL121672.3, ENSG00000241990, ENSG00000197182, CDPF1, ENSG00000289858, TRMU, LINC02925, CERK, TAFA5, BRD1, ZBED4, ALG12, CRELD2, MOV10L1, TRABD, HDAC10, CR559946.1, DENND6B, MIOX, NCAPH2, LMF2,
SCO2, SYCE3, ARSA, ENSG00000289244, RABL2B, RPL23AP82, LRRN1, SETMAR, ENSG00000144455, ITPR1, ITPR1-DT, EGOT, LOC124906209, BHLHE40, EDEM1, AC026202.2, AC026202.3, LOC105376944, SSUH2, ENSG00000291007, RAD18, SRGAP3, SRGAP3-AS4, THUMPD3-AS1, MTMR14,
CPNE9, OGG1, CAMK1, TTLL3, CRELD1, PRRT3-AS1, EMC3, ENSG00000291224, AC022007.1, FANCD2, ENSG00000291078, BRK1, TATDN2, ENSG00000289763, GHRL, SEC13, HRH1, LOC102723663, AC022001.2, TAMM41, PPARG, TSEN2, MKRN2OS, MKRN2, RAF1,
ENSG00000290072, LINC00620, CHCHD4, TMEM43, SLC6A6, NR2C2, FGD5-AS1, MRPS25, RBSN, ENSG00000289750, SH3BP5, RNU6-454P, DPH3, OXNAD1, SATB1, SGO1, ENSG00000231304, UBE2E1, ENSG00000223791, NR1D2, THRB, ENSG00000228791, OXSM, ENSG00000271943, EOMES,
RBMS3, RBMS3-AS3, ENSG00000287774, LINC01985, KLHL25P1, AC096921.2, STT3B, ENSG00000288926, OSBPL10, ZNF860, KRT18P15, DYNC1LI1, ENSG00000237676, ENSG00000223899, CRTAP, CLASP2, PDCD6IP, PDCD6IP-DT, LRRFIP2, ENSG00000290046, AC097359.3, GOLGA4, GOLGA4-AS1, VILL, PLCD1,
MYD88, ACVR2B-AS1, EXOG, WDR48, SCN11A, GORASP1, TTC21A, ENSG00000284669, AC092053.2, ZNF619, ZNF620, ZNF621, VIPR1, SS18L2, CCDC13-AS1, HIGD1A, ENSG00000280571, RN7SL517P, ENSG00000271192, TCAIM, AC104187.1, ZNF660, ENSG00000186448, ENSG00000233509, ZNF501,
ENSG00000252410, LIMD1, LZTFL1, AC099782.2, FYCO1, ENSG00000288717, CCRL2, CCR5AS, ENSG00000288718, ALS2CL, SETD2, ENSG00000227398, ELP6, SMARCC1, DHX30, VPS26BP1, RPS27P30, MAP4, PLXNB1, SHISA5, UCN2, IP6K2, PRKAR2A, PRKAR2A-AS1, SLC25A20,
ARIH2, ARIH2OS, P4HTM, LOC124909376, USP19, LAMB2, CCDC71, RHOA, TCTA, ENSG00000290318, NICN1, ENSG00000283189, RNA5SP130, DAG1, GMPPB, MST1R, AC105935.1, RBM6, RBM5, SEMA3F-AS1, MIR5787, IFRD2, HYAL3, NAA80, HYAL2,
TUSC2, RASSF1, RASSF1-AS1, NPRL2, CYB561D2, ENSG00000272104, TMEM115, MANF, ENSG00000288988, PCBP4, ACY1, RPL29, AC097637.3, ENSG00000280003, TLR9, PPM1M, NISCH, STAB1, UQCC5, GLT8D1, SPCS1, ITIH3, ITIH4, SFMBT1, ENSG00000280417,
PRKCD, AC097015.1, DCP1A, CACNA1D, ACTR8, AC097358.2, RNU6-1181P, FLNB, ABHD6, PXK, AC116036.2, ACOX2, FAM3D, PTPRG, THOC7, SCAANT1, PSMD6, PRICKLE2, MAGI1-IT1, EOGT, ENSG00000244513, UBA3, FRMD4B, MITF, SAMMSON,
LOC105377155, EIF4E3, MTCO3P47, FAM86DP, LINC02018, ENSG00000243694, LINC02008, TMEM183AP5, RN7SKP284, LINC00506, MIR4795, LOC128031834, ZNF654, EPHA3, PROS1, ENSG00000239614, STX19, ARL6, CRYBG3, ENSG00000282527, RIOX2, CLDND1, CLDND1-AS1, CPOX, ST3GAL6,
ENSG00000239445, LINC00973, COL8A1, TMEM30CP, TBC1D23, AC129803.1, NIT2, TOMM70, LNP1, RNU6-865P, ZBTB11, ZBTB11-AS1, RDUR, ENSG00000242759, DUBR, ENSG00000239828, LINC01990, LINC00636, CD47, IFT57, HHLA2, DPPA4, ENSG00000289358, ZBED2, TAGLN3,
TMPRSS7, SLC9C1, CCDC80, LINC02042, ENSG00000242770, SIDT1, ATP6V1A, AC108693.2, GRAMD1C, ZDHHC23, AC128687.2, QTRT2, CCDC191, ZBTB20-AS4, AC026341.3, AC092468.1, LINC03051, IGSF11, B4GALT4-AS1, ARHGAP31, NR1I2, GSK3B, GSK3B-DT, GPR156, LRRC58,
BTNL12P, ENSG00000282950, AC126182.3, NDUFB4, HGD, RABL3, GTF2E1, EAF2, IQCB1, CSTA, FAM162A, MIX23, ENSG00000275348, KPNA1, LOC107984000, PARP15, EIF4BP8, PARP14, SLC49A4, SEMA5B, PDIA5, SEC22A, ADCY5, ENSG00000239523, ITGB5,
RNU6-232P, FAM86JP, LINC02614, AC092903.2, SLC41A3, SLC41A3-AS1, ALDH1L1, LOC105374088, ZXDC, CHCHD6, PLXNA1, ENSG00000289641, ENSG00000290035, ENSG00000288769, ABTB1, SEC61A1, RNU2-37P, RUVBL1-AS1, EEFSEC, GATA2, ENSG00000244300, ENSG00000239405, ENSG00000290241, ACAD9, ACAD9-DT,
RAB43, AC108673.2, CNBP, LOC105374101, HMCES, AC137695.3, H1-10, ENSG00000206417, MBD4, IFT122, PLXND1, CARMIL2P1, TMCC1, TMCC1-DT, FAM86HP, AC130888.1, NUDT16L2P, NUDT16-DT, ACP3, UBA5, ACAD11, CDV3, TF, SLCO2A1, RYK,
ENSG00000214289, AMOTL2, MSL2, STAG1, STAG1-DT, NCK1, NCK1-DT, ARMC8, ESYT3, CEP70, AC016933.1, PXYLP1, RPL31P21, RNF7, ENSG00000285558, ATP1B3, TFDP2, GK5, XRN1, ENSG00000242390, PLS1, TRPC1, CHST2, SLC9A9, PLSCR4,
PLSCR2, PLSCR5, CP, AC093001.2, WWTR1, WWTR1-AS1, RNF13, PFN2, LINC01214, TSC22D2, ENSG00000244668, ENSG00000244265, GPR87, IGSF10, P2RY1, ENSG00000290079, MME, PLCH1, MISO1, ENSG00000240875, LEKR1, LINC02029, LINC00881, AC092944.1, VEPH1,
SLC66A1LP, RSRC1, LXN, IQCJ-SCHIP1, RNU7-136P, ARL14, ENSG00000260572, B3GALNT1, ZBBX, GOLIM4, AC069243.1, ENSG00000241383, MECOM, MYNN, LRRC31, GPR160, PRKCI, SKIL, AC026316.2, LOC102724479, TNIK, ENSG00000279673, TMEM212, FNDC3B, RPS27AP8,
ENSG00000224611, LINC02068, ECT2, NAALADL2, MIR7977, LINC00501, ZMAT3, ENSG00000240429, ZNF639, USP13, DNAJC19, AC125613.1, ENSG00000276690, SOX2, ENSG00000289435, ENSG00000278026, AC084211.1, ENSG00000241098, RPL7L1P8, AC083801.2, ATP11B, MCCC1, B3GNT5, KLHL6, YEATS2,
PARL, RPSAP31, ENSG00000283765, DVL3, PSMD2, FAM131A, CLCN2, THPO, ENSG00000289500, C3orf70, EHHADH, MIR5588, SENP2, TRA2B, AHSG, HRGP1, AC112907.3, RFC4, LINC02043, ST6GAL1, RPL39L, MASP1, RTP4, BCL6-AS1, ENSG00000289331,
ENSG00000290021, AC022498.1, FLJ42393, TP63, CLDN1, UTS2B, FGF12, LINC02026, AC080129.1, ENSG00000232874, HES1, ENSG00000289385, ENSG00000214145, ENSG00000233058, XXYLT1-AS2, RN7SL36P, XXYLT1, ACAP2, ENSG00000224769, ENSG00000282206, ENSG00000289929, AC124944.3, ENSG00000260261, TFRC, ZDHHC19,
DYNLT2B, TM4SF19-AS1, ENSG00000272741, TM4SF19, ENSG00000273331, PIGX, CEP19, PAK2, SENP5, ENSG00000289446, DLG1, AC128709.1, AC024560.5, ENSG00000226435, ENSG00000291192, ENSG00000290937, ZNF718, ZNF141, ENSG00000248564, AC079140.6, ABCA11P, NEUID, ATP5ME, MYL5, SLC49A3,
PCGF3, PCGF3-AS1, CPLX1, DGKQ, IDUA, ENSG00000273179, SPON2, CTBP1-DT, TACC3, LETM1, NSD2, NELFA, NICOL1, MXD4, RNF4, TNIP2, HTT-AS, ENSG00000248840, ENSG00000270090, ENSG00000216560, FAM86EP, ENSG00000253917, TMEM128, ENSG00000289032, STX18,
STX18-AS1, LINC01587, AC113615.1, MRFAP1, MRFAP1L2, LINC02482, BLOC1S4, ENSG00000287331, TBC1D14, AC097382.3, GRPEL1, AFAP1-AS1, LOC389199, RNA5SP152, FAM86KP, LOC105369250, SLC2A9, CLNK, HS3ST1, AC025539.1, RAB28, ENSG00000250634, CPEB2-DT, CPEB2, CC2D2A,
FGFBP1, PROM1, TAPT1, TAPT1-AS1, AC104656.1, CLRN2, LAP3, MIR218-1, ENSG00000251516, CCDC149, ZCCHC4, ENSG00000228154, RBPJ, STIM2-AS1, STIM2, AC097480.1, ENSG00000249564, ENSG00000288940, PCDH7, AC110790.1, AC093746.1, TBC1D1, AC021860.1, ENSG00000231160, TMEM156,
KLHL5, RFC1, LIAS, RPL9, AC108471.3, UBE2K, RHOH, RNU7-74P, RNA5SP160, LIMCH1, AC108050.1, GABRA2, NFXL1, TXK, RNU6-838P, TEC, SLAIN2, FRYL, OCIAD1, OCIAD2, DCUN1D4, USP46-DT, SNORA26, DANCR, LOC107986281,
MIR4449, SCFD2, LNX1, ENSG00000287534, GSX2, TMEM165, SRD5A3-AS1, CRACD, ENSG00000283156, ENSG00000290817, SRP72, ENSG00000289393, HOPX, REST, IGFBP7-AS1, IGFBP7, AC111197.1, ADGRL3, ENSG00000286664, EPHA5, EPHA5-AS1, CENPC, FTLP10, LOC100422188, YTHDC1,
ENSG00000162840, ENSG00000289942, UGT2A3, ENSG00000251685, ENSG00000249763, ENSG00000215110, UGT2A3P7, SULT1E1, STATH, CSN1S2AP, RNU6-784P, ADAMTS3, ALB, AFP, CXCL3, CXCL2, ENSG00000289241, EREG, BTC, PARM1, ODAPH, CDKL2, FAM47E, FAM47E-STBD1, SHROOM3,
SEPTIN11, ENSG00000289586, MRPL1, ENSG00000248117, LOC101928893, PAQR3, ENSG00000249307, ANTXR2, PRDM8, FGF5, BMP3, ENOPH1, HNRNPDL, THAP9, THAP9-AS1, LIN54, COPS4, AC073840.1, HPSE, NKX6-1, MIR4451, MAPK10, AFF1, C4orf36, KLHL8,
RN7SL681P, NUDT9, SPP1, PKD2, PPM1K, PPM1K-DT, AC104785.1, SNCA, SNCA-AS1, MMRN1, CCSER1, GRID2, ENSG00000248511, ATOH1, AC109925.2, ENSG00000241103, BMPR1B, ENSG00000289532, TSPAN5, ENSG00000260641, MIR3684, AC019131.2, ADH5, LOC100507053, ADH4,
ADH6, ADH1C, DAPP1, LAMTOR3, DDIT4L, DDIT4L-AS1, AC097459.1, PPP3CA, BANK1, SLC39A8, ENSG00000248161, CISD2, CENPE, ENSG00000248740, CXXC4-AS1, CXXC4, AC004053.1, TET2, ARHGEF38, ENSG00000250522, INTS12, GIMD1, DKK2, PAPSS1, SGMS2,
HADH, CYP2U1-AS1, LEF1, LEF1-AS1, COL25A1, COL25A1-DT, MCUB, CASP6, PLA2G12A, ENSG00000288685, CAMK2D, AC104779.1, UGT8, TRAM1L1, SNORA24, PRSS12, ENSG00000230671, SEC24D, USP53, ENSG00000178636, ARLN, AC093752.2, PDE5A, MAD2L1, ENSG00000250938,
PRDM5, TNIP3, RNU6-948P, ANXA5, EXOSC9, BBS7, BBS7-DT, IL2, AFG2A, LOC124900774, FAT4, PLK4, MFSD8, ABHD18, LOC101927259, SCLT1, SLC7A11-AS1, ENSG00000288785, NDUFC1, NAA15, AC112236.2, MGST2, ENSG00000290022, CLGN, ENSG00000249661,
TBC1D9-AS1, LINC02432, IL15, INPP4B, USP38, USP38-DT, GAB1, SMARCA5, ENSG00000245112, ANAPC10, ABCE1, ENSG00000285713, SMAD1, SMAD1-AS2, ENSG00000151611, C4orf51, ZNF827, LSM6, TTC29, ARHGAP10, FHIP1A-DT, LINC02273, MIR3140, ENSG00000288637, TMEM131L

Transcription factor: ELF3 (E74 like ETS transcription factor 3)
